Organism: Mus musculus (genes given as human orthologs)
Source: Harmonizome dataset Allen Brain Atlas Adult Mouse Brain Tissue Gene Expression Profiles
Set type: tissue
Association: gene-tissue associations by differential expression of gene across tissues
Measurement: gene expression by in situ hybridization

High expression (688):
C10orf90, SPINK1, GALNT2, PGC, IL4I1, CHEK1, UGT2B17, IBSP, FGF17, PRPS1L1, UVSSA, PUDP, GYPC, HAPSTR1, ESR1, MZT1, MYD88, MC4R, IL4R, GPR87, LINS1, MLST8, THBS2, TIAL1, PABPN1,
CAV3, PPM1M, CASD1, XIRP1, ODF1, BAHCC1, SCN3A, SPAM1, GAL, OMD, DERL2, EDC4, INSRR, ZBTB14, PTX3, PLD5, SPATA18, PARP8, ACADVL, ARHGAP4, PDIK1L, NGFR, MAGED1, ACO1, PGLS,
C1QTNF6, RNFT1, PRKCSH, SNX33, P3H3, TFCP2, ANKMY2, COQ8B, UNC45A, KAT14, SPAG7, DSCC1, MZF1, TSPAN4, CHDH, KNL1, ASCL1, C1orf54, RBBP6, GSX1, ANGPTL7, IRX4, INTS8, SHROOM1, MCM8,
AQP5, CAVIN2, P4HA2, ZSWIM2, OR9A2, HOOK2, MRPS11, TP73, MSS51, KCNE3, NKG7, POLR2D, MEST, LRRC36, KLF4, CD38, TXNIP, VKORC1L1, LUC7L2, CDK4, RCN1, PUS10, FIS1, CALCR, PRPF19,
DISC1, RFTN1, CBX7, HPDL, PSMB11, NFRKB, PATL2, MTARC1, GPX6, ERP44, SMIM5, LSM1, NOS2, ACOT8, PRPF6, BRS3, ASTN1, GNRH1, SAR1A, CCDC180, LAD1, TEKT3, TMEM138, PIAS4, RNF25,
TBCE, SHISA2, VIT, AGPAT1, BACE2, ADGRG1, GPR15, CYP24A1, SPCS2, LRFN5, COL23A1, XRCC2, GOLGA5, IDH2, CREB1, USP24, FUT7, CA9, OPRM1, LTC4S, ITIH2, C12orf60, LCA5, SLC68A1, MTNAP1,
ANKRD65, HEATR1, TMEM9, CCDC82, MTHFR, PGR, NGB, POSTN, EPX, ARVCF, FAM20A, RNF215, CFAP69, ADAMTS12, DNAJC11, ABCB7, MUC15, GOLM2, SERPINA10, S100PBP, TNXB, CLIP2, SETD5, NPHS2, FLCN,
DNAAF5, GPR65, NPEPPS, GNL3L, ALDH4A1, CELSR3, RNPC3, SPATA24, LSM14A, DPP3, SLC3A1, PGGT1B, CDHR5, TNFSF18, DLK1, SND1, MAGEH1, HESX1, TSPAN10, GPR101, LZTS1, TOM1, SDC3, MARCHF7, LRP1B,
C3orf18, ZFR2, LRPAP1, FAM193A, USP11, YME1L1, FGF23, KLHDC8B, TP53BP1, PEA15, APOA1, ACER3, ABRACL, GPC3, OXT, JAM3, RABL2A, ARHGAP30, PRDX4, NTRK1, RPL10, TEX10, GNAI2, VAX1, TMEM212,
IDH1, EPYC, ILF3, CDCA7, CRYL1, GRHL2, PTDSS2, ZNF658, TMCC3, DRC11, P2RX1, KCNMB1, CENPM, SLC31A2, TERF1, USP37, ALKBH8, CEP55, GC, GUSB, TTLL3, ABCB10, FHL1, NIPAL2, HNF4A,
LMBR1, XKR9, AMIGO1, ANAPC13, CFAP126, LIMS2, PNMA3, HAP1, GSTP1, TMEM209, ORC5, ERMAP, NCOA5, SCNN1A, RPL35, PRKAB1, HACL2, ELFN1, CNTNAP2, SLC33A1, CCN5, DSG2, NNAT, SYT10, OVCA2,
WDR46, EPS8L2, AKR7A2, MAGT1, STARD3NL, WSB1, ANKRD17, XPO1, TBCK, NUP88, FERMT1, POU2F2, CRB1, RAB3B, CHCHD3, BCL2A1, MACROH2A2, OXA1L, ETV4, SSMEM1, PPEF2, TKT, FLJ22184, C19orf44, CPLANE1,
TMEM164, TM4SF5, ZMYND15, TOR4A, GRIK1, BET1, VAT1, TBK1, ORMDL3, RNASE9, ZNF565, COMMD8, IL33R, EBF2, PRMT2, FZD2, TIMD4, MUSK, SLC17A9, CD300LD, SET, ZSCAN20, THOC3, RPS25, DYNC2H1,
LRRD1, TSN, ACTRT2, DMTF1, AKR1B10, PLIN5, AASDHPPT, REST, CTDP1, GNL3, AGBL2, GNB2, AHCY, LPAR3, ILDR1, TRAPPC2L, PARD6G, KRIT1, ART5, PRDX6, LRTM1, ASB4, DDOST, NUP205, CCDC15,
PAK3, OR13D1, CXCL10, ZNF43, PDGFRA, VPREB3, TMT1A, NOP16, LRRC72, SCARF1, FBXO10, SMARCC2, TMEM106C, GDF9, SAMSN1, GJD4, STARD4, FNDC9, POLQ, QPCTL, METAP1D, ARHGAP27, RBM4B, ANGEL2, SDC4,
SECTM1, VSIR, ALDH16A1, FHOD3, TAF5L, P2RX3, TTLL8, NECAB1, LPAR5, NUDT14, MYLIP, ZFHX3, CD8B, CASTOR1, CTNNA3, CRYGB, AMY2B, TSLIG2, MSLN, SARAF, PHKA1, BEGAIN, SLC2A1, PHYH, CLPP,
NUFIP1, GRTP1, NUBP2, STPG4, TCEA2, ARRDC1, NTS, CLN3, RHBG, TMEM52B, HAUS4, CLOCK, MESD, TRAT1, ETFA, PODXL2, ZFYVE26, PKP4, TAPBPL, ACOXL, CRYZ, ADCY6, CACNA1G, ZNF467, SLC71A2,
MFAP2, SPINT2, GALNT16, ITGA2B, ARL10, KRTCAP2, GPR17, SAV1, LAMC3, EFNA5, CNN1, PBX1, OVGP1, ETNPPL, CEMIP2, SYNE2, ZBP1, TGFB2, DISP3, C1D, TNFRSF14, GSTM2, SWI5, ANKRD13D, SEC61B,
MDC1, AGO2, LSAMP, TMPO, GON4L, TMEM67, CXCL16, CNR1, ID4, TTC12, NME3, BBS7, FREM2, GTF2I, REEP6, USP42, NR2F2, APOA2, ADAM28, PKHD1L1, CFAP65, ENO4, SSH3, OR52I2, BPIFA1,
MIF4GD, SULT1C3, HNRNPD, ZC2HC1C, SNX24, DLEC1, SCARB2, UTP18, KLKB1, PEX5, NPB, MKLN1, IGBP1, BNC1, SLC14A2, ATP6V1G2, DALRD3, ATG4A, KLF15, PCGF1, UMOD, DDR1, RNF224, PNOC, CMTR1,
AS3MT, DDO, SNX10, ICA1L, AK7, CCL25, FTCD, SLC41A3, CST5, DDX39A, RXFP3, VAV1, ZDHHC11, BAIAP3, MARVELD1, RPS12, NMUR2, DENND1B, NXPE2, TMEM176A, MANSC1, STXBP2, BRD3, CMIP, HMBS,
ZNF263, HK2, PNP, FOXA2, SLC5A9, SLC39A12, LRRC46, CLCA1, YTHDC1, PAN3, PKD2L2, UCKL1, SCG2, ZMYM4, ITIH3, SRSF3, KRI1, GBX2, PCDHB14, LY6H, CADM1, CLPB, GTF2H2, MND1, RCC1,
IL17B, IL31RA, KISS1R, YIPF5, EPM2AIP1, CRISP2, SLC5A11, SPAG16, FAM110A, SZRD1, GATA1, TRPC5, TMLHE, SPMAP2L, RAB27B, BMP10, TAP1, MAN2B2, SMIM3, LRRC55, FAM178B, PRLR, RHBDD2, C20orf96, RARRES2,
STX17, SH2D7, NLGN2, ZFP57, ANXA13, CPB2, SYNPO2L, PEG10, ZFP82, RPL19, HHAT, PRPF40B, PIK3R4, TMEM68, MYOF, NFATC3, CYP21A2, MINAR2, VTI1B, KMT5C, BLCAP, TAS2R42, DKK2, METTL1, TSNAXIP1,
NUF2, CREB5, G6PC1, CCL17, SEC61G, GPR55, AEBP1, PCBD2, RPS21, EXOSC7, AATF, ANKRD39, PLSCR1, GET1, AGL, HOXB6, PRR16, VAPB, FRZB, DDRGK1, CEBPA, HYAL4, GABRA3, ASB15, DPYD,
DDX50, HERPUD1, OSBPL9, FIBP, BUB3, UTS2, TMEM185B, GPAT3, CNN2, POF1B, ADAM29, HAND1, CAPSL, P2RY10, KISS1, ATRAID, KIRREL3, RPL11, SSBP4, PCDHA10, MYBBP1A, ZFYVE27, CTRL, ADGRD1, PPP1R16A,
GALNTL6, NUDT16, TMEM190, LOC100652824, POLA1, P3H1, LHX6, TEKT1, BORCS7, ERP29, ARMC10, CGREF1, LAMB1, PLAC1, LMNA, ANKUB1, MTHFS, SFXN2, TIMP1, SLC25A35, MRPL50, TM7SF3, MYPN, RPS3, CACNA2D2,
SLC27A5, TG, KANSL1, EOMES, FGF2, PLA2G6, ZNF483, RPN1, DAAM1, PPP1R14C, PTBP1, LOC81691, HSD3B1

Low expression (880):
RIPK1, UBA1, SLC29A2, REN, MINDY2, BFSP2, PHF21A, KCND1, GTF2A1L, AP5Z1, SLC16A12, PARG, MFSD8, TAOK3, LIG4, PSPN, SYPL2, SOX11, ATP5MC1, AFF1, NUP210L, DOK4, TAF7L, EN1, ZNF354C,
TBX22, TMEM87A, ZNF526, NUP155, TNKS2, CHRD, C2CD3, MTERF1, PANK1, RBM41, LRRC61, NIM1K, POLR1B, KIF20A, POLA2, UBE2R2, H2BC18, SPDYA, POLR1C, MYO7A, TNNT2, ZFC3H1, DMGDH, OSBPL7, SLC10A5,
SERPINI1, TLX3, LPXN, DBH, NKAIN1, TXNL4B, TMEM62, TBX19, DCP2, ZNF704, CBY2, WNT10B, RABGEF1, CHRNA5, ZNF322, CCDC43, ARB2A, ANKRD40, ACOT9, TCAP, RBFA, MICU1, DENND1C, MARK2, ROBO2,
CHMP3, U2SURP, LARP4B, VGLL4, RIT1, PRX, S100A8, ATP7B, SPOUT1, TEX30, MYLK3, PSMD7, ZIK1, TRAF3, TCF19, SNF8, POLR2J, OTUD4, NOTCH1, WDR70, MFAP4, SPMIP5, ACOX2, AMER1, GPATCH8,
MIEF1, UBE2B, MON1A, PKLR, INSR, BDP1, FIBIN, KCNJ11, CXCR6, SCNN1B, MICAL2, SALL2, KLB, UBL4A, TOPBP1, RWDD4, SLC11A1, AQP11, YOD1, C6orf47, PELP1, SLC37A2, COPS9, ABCB6, C1RL,
CACNB4, TMEM120A, C6orf163, TFIP11, KIF21B, RAB5IF, CYP4F12, HEATR3, COASY, PSRC1, KCNJ1, TSPAN12, LPCAT2, GDF7, BRI3, TRIAP1, CCDC9B, POLE4, ZBTB43, IRGQ, PSCA, TNNC1, SAMD15, SYTL1, HPS3,
SNX7, CYP4F2, TAS2R38, DHDH, AHR, EEF1AKMT1, NDUFAF7, FBXO41, FITM2, MUCL3, RECQL, SLC60A2, TMEM243, HK3, SEPHS1, LARP6, PI15, KCTD15, TREH, GLT8D2, RRAGA, TMEM184C, CDV3, HAL, C8orf82,
PPFIA1, GPR155, RIOX1, MYBL2, HNRNPA2B1, TBP, SUN2, F5, BCDIN3D, FHIP1A, FBXO48, ITGA7, SMIM1, CPLX3, NOX1, LRBA, PGAP6, TAF3, FNBP4, FOXRED2, SLFN12L, TUFM, CCDC102A, YTHDC2, CHCT1,
CLTRN, SERINC2, GLRA4, FABP1, PSMB9, CALU, PUSL1, PIF1, MICOS10, EDN3, DDX4, RNFT2, NRN1L, STAP1, CCNI, VCPIP1, SLC44A1, NOL9, WDR76, ADAD1, BORCS8, INSM2, ARSA, CAPN3, TYW5,
EI24, UCP3, UNC93A, PWWP3B, IFT140, CTR9, STEAP4, PAX1, ERI2, MRPL55, JAK3, SEC14L4, ELOA, ZNF646, KLHL30, NKAP, RILP, ATP2B2, DKC1, RRP1B, NXPE3, FAM89A, TGFBR3, SFTPD, OTUB2,
SLC16A2, TTC23, RNF126, ARF4, YPEL5, ZC3HAV1, KAZALD1, POU4F2, DDX21, TRIM54, MATN2, NR6A1, FBLN5, SCEL, PLA2G4D, SLC4A10, PC, THEM4, F13B, POLI, SSTR3, CPPED1, BATF2, COQ10A, F2RL3,
LDHC, PIRT, ABCB9, IGFBP6, SHBG, KLHDC7A, MTCH2, FOXI2, TMEM170A, USPL1, INTS6L, SSNA1, SAXO6, USP49, BLZF1, IKZF5, BOLA3, FES, GANC, RCOR1, ADAMTS17, LYPD5, SYT12, MYBPHL, IPMK,
HPN, CCNE1, TTC9, PIGL, AIMP1, TTC33, ULK4, KHDRBS1, PPP2R3C, ISCA2, HELZ, TRIM72, SEC23IP, SPIRE2, DDX46, SCX, FBXW9, TMEM61, SGO1, HTRA4, MYADML2, LIPF, CCDC12, RHOJ, NTNG2,
SERTAD3, LETM1, MTR, NEUROD1, TOMM40L, GLTPD2, ZFP28, C15orf61, MMS22L, PKD2, ARL14EPL, INAVA, TBC1D9, MRPS33, PORCN, RASSF5, CIAPIN1, IFT20, PCDHB3, TRIM50, EVC2, MOB2, TMEM177, CNDP2, DCAKD,
PRCP, IRF4, DRD3, RNF43, ZNF326, ZNF235, GCM1, TFDP2, AGPS, ZFP36L2, DAPK3, ZNF558, POU4F1, SUGCT, GCDH, DELE1, LIMCH1, NKAPL, IPPK, SP1, DHPS, IQGAP3, MARK1, TAX1BP3, MPV17,
ANKLE2, OSGIN2, SPRTN, DDN, HEYL, PRM3, FAABTP, ANAPC11, SGF29, HECW1, CD8A, CCDC93, LRFN4, UBXN1, STX8, DSP, GNB5, UNC50, TBX21, NUAK2, DHX34, KRT35, NXN, NSRP1, KIF17,
SPATA32, GTPBP3, REM2, TEPSIN, HEBP1, PLCZ1, DUSP28, PIGG, CEACAM19, MME, CRTAM, NSL1, KLC4, SPAG9, FOXP3, DOCK5, ST8SIA1, ZNF513, ZBTB7A, COXFA4, TIMM10, TRMO, GRAP, G2E3, EPG5,
SDHAF3, KLHL27, PLA2G5, SLC39A9, FYCO1, NPM2, DIRAS2, SLC12A5, TENT5D, ICA1, ZNF18, SLC35D3, YJU2B, SERPINA9, CDC42BPB, PSMB3, LCN12, SESN2, MSH3, LATS1, CYP2R1, LYSMD1, RAPGEF3, FAF1, EXTL1,
DDX31, YRDC, TOB2, FTH1, NAT2, R3HCC1L, NPVF, NVL, DPP7, EXOC2, SF3B3, RNASE10, DDX54, CAPN1, ZNF274, KRT6B, TYK2, TNMD, ARHGAP10, UBE2D1, SI, IFNB1, HNRNPH2, DNMT3A, POLR3GL,
ATXN7L3, SMARCC1, YTHDF1, RAD54L2, CYS1, PHRF1, ABRA, DHX38, ACY3, CTDNEP1, ME3, RBM28, MAP1A, ELP4, DAZAP2, GDF2, SLC3A2, CLIP1, HIPK4, SEPTIN9, C10orf71, PGBD1, ZNF717, NACC1, NOL8,
POP1, SLC25A22, SKIC3, GTF3C4, GBGT1, PRKAG3, AGMAT, ANGPTL1, WDR13, GPR84, CSNK1D, BLTP3B, INVS, RNF222, DDX10, KCNA1, IL12B, ERF, POMT1, JSRP1, NDUFA9, LPAR2, PPP2R2D, SLC39A1, C9orf40,
ACR, TTI2, QRICH2, PFKFB1, SOCS4, NDUFAF2, P2RX5, LILRA5, MORC4, ADCY10, CPLX1, SLU7, ITIH4, DISP1, KMT5A, BCL2L13, PRKD2, MTPAP, GLI2, OSBP, SLCO2B1, CDC26, FAM107B, ITPRIP, REL,
OR51T1, HPGD, MSL2, MRPS10, F13A1, NECAB3, AIFM2, PXYLP1, FKBP8, FAM124A, ZBTB25, ARFRP1, NUMA1, SLC9A4, C8orf74, PRKAA2, FUT2, MAB21L4, TIPRL, IL21, NDUFB3, GRINA, NPNT, THAP7, CNOT11,
NOTUM, OCRL, FOXN2, TSPO, GTF2E1, CFAP276, CLMB, CENPI, APBB2, ST6GALNAC3, IFT122, DLGAP3, CETN1, ZNF277, FGD4, TRNAU1AP, ATP5F1D, ITGA5, TXNL4A, SLITRK5, ANTXRL, FNDC8, CIPC, TMEM263, MRM1,
UBE3C, GLT1D1, TMEM106A, TMEM154, MYO6, TJP1, PNPLA7, MLXIP, ZNF112, UBALD2, SLC25A16, UPK2, TOMM70, PSMD11, GIT1, ODR4, DNMBP, FERMT3, GDPD5, GTPBP10, PRSS35, MAP7, GATAD2A, PPHLN1, SLC9A1,
UBASH3B, AP1M1, NEB, DIO3, INPP5A, KLF8, ASIC5, CENPC, TMED7, CYB5R1, BMPR2, TRAK1, MED20, SYPL1, DGKI, NAA40, KLHL40, PRDM5, PIWIL1, ARL6IP6, KICS2, PTGIR, PPM1K, PXK, GPR161,
CIDEC, ETV2, CCDC134, VIPR1, MPP3, ACTL7A, LIN7B, PTPN14, TSC22D2, COX14, TUSC2, MAPKAPK2, SPATA4, ACTR6, RPS6KA3, PYCR1, VSIG10, EPN3, SLC2A3, DHX37, SAMM50, SHB, BTBD1, BICD1, FAM124B,
AK3, TANGO6, ZYG11A, KIZ, PEX10, GPR152, ZNF654, MAD2L1BP, PEX16, POLR3A, LYST, ZBTB18, TEX2, QRFPR, TSFM, RIIAD1, ATP2A3, ATP23, NSMCE2, ATP6V1F, CPXM2, UCK2, SNAP29, SYNE4, ALG8,
DIPK1C, KLHDC1, ESF1, SEL1L, PRPF39, MED18, AGPAT3, KIF6, CADM3, PRSS38, TERB1, PPP2R2C, ZCCHC3, BZW2, SORT1, USP35, NUPR2, ODF4, TMEM139, RNF181, ORC1, ROR2, ATG4C, NUDT12, C16orf86,
LOC100129520, ADGRF3, PPM1L, TNK2, CKAP4, IL33, STIM2, HDHD3, SH3TC2, ZNF707, CDKL3, MBD1, SCUBE1, RGP1, ZNF48, SMARCE1, RFC2, ACBD6, SAMD10, MRPL57, ADD2, SLC16A7, PLXDC1, GPD1, CSRP3,
STAT4, RSL1D1, PXMP4, RALGAPA2, IGLON5, ARPP19, TGFBRAP1, MYB, TEP1, RP1, CCPG1, SYN1, DDX41, KCNS3, CLEC16A, BIRC7, THEM6, CAPN15, TDRD9, H1-3, STK35, MAPK14, MTIF3, DCAF6, MFSD2B,
HAPLN1, TENT4A, RAB39B, SMCR8, MED24, CEP95, RAB34, TRIM33, BFSP1, EBAG9, DNM3, FGFR1OP2, TRIML1, TIPE2, NUDT17, VAX2, RBM26, RANBP17, KLHL31, ATG9A, FBXW2, WDR7, LNX1, GLS2, GNRHR,
HS3ST1, ROMO1, GDPD1, PHF8, DNA2, BRPF1, CRIPT, CD70, GNA12, IL40, HMBOX1, ADAM10, IWS1, TBC1D12, GARRE1, LCORL, TXK, CEP76, NAXE, INSM1, ACP3, ROM1, NDUFB2, GAS2L3, RTF2,
SLC27A2, PRR14L, STRN, CYFIP2, SLC25A33, ACER2, SEC31A, SLC45A4, IARS2, LRP12, OR4K2, CNGA1, RNF212, POFUT1, LYRM1, DTD2, WWC2, NOAZFP, EHD3, LEMD3, PDZD8, SHKBP1, RPP14, ACKR3, TMEM14A,
RPGRIP1L, ZNF382, C10orf88, WSB2, OLIG3, DRG2, TAL2, ADCK2, VIRMA, NSD1, WDR20, PGS1, PRXL2C, SLC39A13, ZSWIM4, MCTS1, OSGEPL1, P3H2, CYP2S1, DGLUCY, TK1, SMYD3, TRIM65, IGF1R, KBTBD12,
ZNF106, ANXA10, CBX8, SEMA4B, COX6B2

Set: Median preoptic nucleus
The median preoptic nucleus is located along the midline in a position significantly dorsal to the other 3 preoptic nuclei, at least in the macaca fascicularis brain. It wraps around the top (dorsal), front, and bottom (ventral) surfaces of the anterior commissure. The median preoptic nucleus generates thirst. Drinking decreases noradrenaline release in the median preoptic nucleus. (Uber Anatomy Ontology, UBERON_0002625)
